Organism: Mus musculus
Source: TFLink, small- and large-scale evidence (part 1 of 3)

Targets (9640):
1110004F10Rik, 1700001O22Rik, 1700018B08Rik, 1700020L13Rik, 1700056E22Rik, 1700064H15Rik, 1810010H24Rik, 1810024B03Rik, 1810049J17Rik, 1810062G17Rik, 2010109A12Rik, 2010315B03Rik, 2210418O10Rik, 2310009B15Rik, 2310022A10Rik, 2310061I04Rik, 2410002F23Rik, 2610008E11Rik, 2700049A03Rik, 2810408A11Rik, 3110082J24Rik, 4833439L19Rik, 4921504E06Rik, 4930404H24Rik, 4930408O17Rik,
4930447C04Rik, 4930503L19Rik, 4930519G04Rik, 4930519P11Rik, 4930522L14Rik, 4930524J08Rik, 4930535I16Rik, 4930544D05Rik, 4930550C14Rik, 4930558K02Rik, 4931422A03Rik, 4933406P04Rik, 4933424G06Rik, 4933427D14Rik, 4933430I17Rik, 5730522E02Rik, 6430548M08Rik, 6430550D23Rik, 8030441M13Rik, 9130213A22Rik, 9130230L23Rik, 9330182O14Rik, 9430015G10Rik, 9430097D07Rik, 9530068E07Rik,
A130057D12Rik, A330017A19Rik, A430033K04Rik, A4galt, A530084C06Rik, A630001G21Rik, A730015C16Rik, A730049H05Rik, A730061H03Rik, A830005F24Rik, A930002H24Rik, A930004D18Rik, A930033H14Rik, AA474408, Aaas, Aacs, Aagab, Aak1, Aamdc, Aamp, Aar2, Aars1, Aars2, Aarsd1, Aasdhppt,
Abat, Abca1, Abca14, Abca17, Abca2, Abca3, Abca5, Abca7, Abcb10, Abcb1b, Abcb6, Abcb8, Abcc1, Abcc10, Abcc4, Abcc5, Abcd3, Abcd4, Abce1, Abcf1, Abcf3, Abcg1, Abcg2, Abcg8, Abhd10,
Abhd11, Abhd12, Abhd13, Abhd14a, Abhd14b, Abhd15, Abhd16a, Abhd17a, Abhd17c, Abhd18, Abhd2, Abhd3, Abhd4, Abhd6, Abhd8, Abi1, Abi2, Abitram, Abl1, Abl2, Ablim1, Ablim2, Abr, Abraxas1, Abraxas2,
Abt1, Abtb1, Acaa1a, Acaa1b, Acaa2, Acaca, Acacb, Acad11, Acad12, Acad9, Acadm, Acads, Acadsb, Acap3, Acat2, Acat3, Acbd3, Acbd4, Acbd5, Acbd6, Accs, Accsl, Acd, Acer2, Acer3,
Ache, Acin1, Ackr3, Ackr4, Acly, Aco1, Aco2, Acot13, Acot2, Acot4, Acot8, Acot9, Acox1, Acox3, Acp1, Acp2, Acp3, Acp5, Acp6, Acrbp, Acsf2, Acsl1, Acsl4, Acsl6, Acss2,
Actb, Actg1, Actl6a, Actn1, Actn3, Actn4, Actr10, Actr1a, Actr1b, Actr2, Actr3, Actr6, Acvr1, Acvr1b, Acvr1c, Acvr2a, Acvr2b, Acvrl1, Acyp1, Ada, Adad2, Adam10, Adam11, Adam12, Adam15,
Adam17, Adam22, Adam33, Adam9, Adamts1, Adamts10, Adamts14, Adamts15, Adamts17, Adamts18, Adamts20, Adamts8, Adamts9, Adamtsl1, Adamtsl5, Adap1, Adar, Adarb1, Adat1, Adat3, Adck1, Adck2, Adck5, Adcy3, Adcy7,
Adcy9, Adcyap1r1, Add1, Add3, Adgra2, Adgra3, Adgrb3, Adgre5, Adgrg1, Adgrg6, Adgrl1, Adgrl2, Adgrv1, Adh5, Adhfe1, Adipor2, Adk, Adm2, Adnp, Adnp2, Ado, Adora1, Adora2b, Adpgk, Adprh,
Adprhl1, Adra1d, Adra2b, Adrb2, Adrm1, Adsl, Adss1, Aebp2, Afap1, Afap1l1, Afap1l2, Afdn, Aff1, Aff2, Aff4, Afg1l, Afg2a, Afg3l1, Afmid, Afp, Aftph, Agap1, Agap3, Agbl3, Agbl4,
Agbl5, Agfg1, Aggf1, Agk, Ago2, Ago3, Ago4, Agpat1, Agpat2, Agpat3, Agpat4, Agpat5, Agps, Agrn, Agrp, Agtpbp1, Ahctf1, Ahcy, Ahcyl1, Ahcyl2, Ahdc1, Ahi1, Ahnak2, Ahsa1, Ahsa2,
AI987944, Aicda, Aida, Aif1l, Aifm1, Aifm2, Aimp1, Aimp2, Aip, Airim, Ajap1, Ajuba, Ak1, Ak4, Ak5, Ak6, Ak7, Ak8, Ak9, Akap1, Akap10, Akap12, Akap13, Akap5, Akap6,
Akap7, Akap8, Akap8l, Akap9, Akirin1, Akirin2, Akr1a1, Akr1b1, Akr1b10, Akr7a5, Akt1, Akt1s1, Akt2, Aktip, Alas1, Alcam, Aldh16a1, Aldh18a1, Aldh1a2, Aldh1a3, Aldh1l1, Aldh1l2, Aldh3a2, Aldh4a1, Aldh5a1,
Aldh6a1, Aldh7a1, Aldh9a1, Aldoa, Alg1, Alg11, Alg12, Alg2, Alg3, Alg5, Alg6, Alg8, Alg9, Alk, Alkbh1, Alkbh3, Alkbh5, Alkbh6, Alkbh7, Alox5, Aloxe3, Alpk1, Alpl, Als2, Als2cl,
Alyref, Amacr, Amd1, Amdhd1, Amdhd2, Amfr, Amhr2, Amigo2, Amn1, Amotl1, Amotl2, Ampd2, Ampd3, Amph, Amz1, Amz2, Anapc1, Anapc10, Anapc11, Anapc15, Anapc16, Anapc2, Anapc4, Anapc5, Anapc7,
Ang, Angel2, Angptl2, Ank, Ank1, Ank2, Ank3, Ankar, Ankef1, Ankfy1, Ankhd1, Ankib1, Ankmy1, Ankmy2, Ankra2, Ankrd10, Ankrd13a, Ankrd13c, Ankrd13d, Ankrd16, Ankrd17, Ankrd2, Ankrd24, Ankrd27, Ankrd28,
Ankrd29, Ankrd35, Ankrd37, Ankrd39, Ankrd42, Ankrd44, Ankrd45, Ankrd54, Ankrd6, Ankrd60, Ankrd9, Anks1, Anks1b, Anks3, Anks6, Ankzf1, Anln, Ano4, Ano6, Ano7, Anp32e, Anxa11, Anxa2, Anxa3, Anxa5,
Anxa6, Aoc1l2, Ap1ar, Ap1g2, Ap1m1, Ap1s1, Ap1s2, Ap1s3, Ap2a1, Ap2a2, Ap2b1, Ap2m1, Ap2s1, Ap3b1, Ap3b2, Ap3m1, Ap3m2, Ap3s1, Ap3s2, Ap4b1, Ap4e1, Ap4m1, Ap4s1, Ap5b1, Ap5m1,
Ap5s1, Apaf1, Apba1, Apba2, Apbb1, Apbb2, Apbb3, Apc, Apc2, Apeh, Apela, Apex1, Apex2, Aph1b, Aph1c, Api5, Apip, Aplf, Aplp2, Apmap, Apobec1, Apobec3, Apod, Apoh, Apoo,
Appbp2, Appl1, Aprt, Aptx, Aqp11, Aqp3, Aqp5, Aqr, Arap1, Arap2, Arc, Arcn1, Arf1, Arf2, Arf3, Arf4, Arf5, Arf6, Arfgap2, Arfgap3, Arfgef1, Arfgef2, Arfip1, Arfip2, Arfrp1,
Arg2, Arhgap1, Arhgap10, Arhgap11a, Arhgap12, Arhgap17, Arhgap18, Arhgap19, Arhgap20, Arhgap21, Arhgap23, Arhgap26, Arhgap27, Arhgap28, Arhgap32, Arhgap33, Arhgap35, Arhgap39, Arhgap4, Arhgap42, Arhgap44, Arhgdia, Arhgdig, Arhgef1, Arhgef10,
Arhgef11, Arhgef12, Arhgef15, Arhgef16, Arhgef17, Arhgef19, Arhgef2, Arhgef25, Arhgef37, Arhgef38, Arhgef39, Arhgef4, Arhgef40, Arhgef7, Arid1a, Arid1b, Arid2, Arid3a, Arid3b, Arid4a, Arid4b, Arid5a, Arid5b, Arih1, Arih2,
Ark2c, Ark2n, Arl1, Arl10, Arl14ep, Arl15, Arl16, Arl2, Arl2bp, Arl3, Arl4a, Arl4c, Arl4d, Arl5b, Arl6, Arl6ip4, Arl6ip6, Arl8a, Arl8b, Armc10, Armc2, Armc3, Armc6, Armc8, Armc9,
Armcx1, Armcx4, Armcx5, Armcx6, Armh1, Armh3, Arnt2, Arpc1a, Arpc1b, Arpc2, Arpc3, Arpc4, Arpc5, Arpc5l, Arpin, Arpp19, Arrb2, Arsa, Arsg, Arsk, Art3, Art4, Art5, Arv1, Arvcf,
As3mt, Asah1, Asap1, Asap2, Asb1, Asb15, Asb16, Asb6, Asb7, Asb8, Ascc1, Ascc2, Ascc3, Ascl2, Ascl4, Ascl5, Asf1a, Asf1b, Asgr1, Ash2l, Asic1, Asic2, Asic3, Asl, Asns,
Aspg, Asph, Asphd1, Asphd2, Aspm, Aspscr1, Asxl1, Asxl3, Atad1, Atad2, Atad2b, Atad3a, Ate1, Atf1, Atf2, Atf3, Atf4, Atf5, Atf6, Atf6b, Atf7, Atf7ip, Atg101, Atg12, Atg13,
Atg14, Atg16l1, Atg2b, Atg3, Atg4a, Atg4b, Atg4c, Atg4d, Atg5, Atg7, Atg9a, Atic, Atl1, Atl2, Atl3, Atm, Atn1, Atoh1, Atoh7, Atosa, Atosb, Atox1, Atp10d, Atp11b, Atp11c,
Atp12a, Atp13a1, Atp13a2, Atp1a1, Atp1a4, Atp1b1, Atp1b3, Atp23, Atp2a2, Atp2a3, Atp2b1, Atp2b2, Atp2c1, Atp5f1a, Atp5f1c, Atp5f1d, Atp5f1e, Atp5if1, Atp5mc1, Atp5mc2, Atp5mc3, Atp5mj, Atp5mk, Atp5pb, Atp5pd,
Atp5pf, Atp5po, Atp6ap2, Atp6v0a1, Atp6v0a2, Atp6v0b, Atp6v0c, Atp6v0d1, Atp6v0e, Atp6v0e2, Atp6v1a, Atp6v1b2, Atp6v1c1, Atp6v1c2, Atp6v1e1, Atp6v1f, Atp6v1g1, Atp6v1g2, Atp6v1h, Atp7a, Atp7b, Atp8a2, Atp8b1, Atp8b2, Atp8b3,
Atp9a, Atp9b, Atpaf2, Atpsckmt, Atraid, Atrip, Atrnl1, Atxn1, Atxn10, Atxn2, Atxn2l, Atxn3, Atxn7, Atxn7l1, Atxn7l2, Atxn7l3, Atxn7l3b, AU040320, AU041133, Auh, Aurka, Aurkaip1, Auts2, Aven, Avpi1,
AW554918, Axdnd1, Axin1, Axin2, AY074887, Azin1, Azin2, B230217C12Rik, B230307C23Rik, B3galnt2, B3galt4, B3galt6, B3gat3, B3gnt5, B3gnt7, B4galnt3, B4galnt4, B4galt1, B4galt3, B4galt4, B4galt5, B4galt6, B4galt7, B4gat1, B930094E09Rik,
B9d1, B9d2, Bacc1, Bach1, Bach2, Bad, Bag1, Bag2, Bag3, Bag4, Bag5, Bag6, Bahd1, Baiap2, Baiap2l1, Baiap2l2, Baiap3, Bak1, Banf1, Banp, Bap1, Barx1, Basp1, Batf2, Bax,
Baz1a, Baz1b, Baz2b, BB014433, Bbc3, Bbip1, Bbof1, Bbs10, Bbs12, Bbs4, Bbs5, Bbs9, Bbx, BC024978, BC025920, BC034090, BC051142, Bcam, Bcan, Bcar3, Bcas2, Bcas3, Bcat1, Bccip, Bckdha,
Bckdhb, Bckdk, Bcl2, Bcl2l1, Bcl2l11, Bcl2l12, Bcl2l14, Bcl2l2, Bcl3, Bcl6, Bcl6b, Bcl7a, Bcl7b, Bcl7c, Bcl9, Bclaf1, Bcorl1, Bcr, Bcs1l, Bdh2, Bdnf, Bdp1, Bean1, Becn1, Begain,
Bend4, Bend6, Bend7, Best1, Bet1, Bet1l, Bfsp1, Bhlhe40, Bhlhe41, Bicd1, Bicdl1, Bin1, Bin2, Bin3, Birc2, Birc6, Bivm, Blcap, Blm, Blmh, Bloc1s1, Bloc1s2, Bloc1s3, Bloc1s4, Bloc1s5,
Bltp1, Bltp3a, Blvra, Blzf1, Bmal1, Bmal2, Bmerb1, Bmi1, Bmp1, Bmp7, Bmp8a, Bmp8b, Bmper, Bmpr1a, Bmpr1b, Bmpr2, Bms1, Bmyc, Bnc2, Bnip1, Bnip3, Bod1l, Bok, Bola2, Bola3,
Boll, Bop1, Bora, Borcs5, Borcs7, Borcs8, Bpgm, Bphl, Bpifa3, Bpnt1, Bptf, Braf, Brat1, Brca1, Brca2, Brcc3, Brd1, Brd10, Brd2, Brd3, Brd4, Brd7, Brd8, Brd9, Brf1,
Bri3bp, Brip1, Brme1, Brms1, Brms1l, Brox, Brpf1, Brpf3, Brsk1, Brsk2, Brwd1, Brwd3, Bscl2, Bsdc1, Bsg, Bst2, Btaf1, Btbd1, Btbd10, Btbd18, Btbd2, Btbd3, Btbd6, Btbd7, Btbd8,
Btbd9, Btd, Btf3, Btf3l4, Btg1, Btg2, Btg3, Btnl9, Btrc, Bub3, Bud13, Bud23, Bud31, Bzw1, Bzw2, C1d, C1galt1, C1galt1c1, C1ql1, C1ql4, C1rb, C2, C2cd3, C2cd4b, C2cd4c,
C2cd5, Ca11, Ca14, Ca2, Ca3, Ca4, Ca7, Ca8, Caap1, Cab39, Cabcoco1, Cabin1, Cables2, Cabp1, Cabyr, Cacfd1, Cacna1a, Cacna1c, Cacna1d, Cacna1e, Cacna1h, Cacna1s, Cacna2d1, Cacna2d2, Cacna2d3,
Cacnb1, Cacnb2, Cacnb3, Cacng3, Cacng4, Cacng5, Cacng6, Cacng8, Cactin, Cacul1, Cacybp, Cad, Cadm1, Cadm2, Cadm4, Cadps2, Calb2, Calcoco1, Calcr, Cald1, Calm1, Calm2, Calm3, Calr, Calr3,
Calu, Caly, Camk1d, Camk2d, Camk2g, Camk2n1, Camk2n2, Camkk1, Camkk2, Camkmt, Caml, Camsap2, Camta1, Camta2, Cand1, Cand2, Cant1, Canx, Cap1, Capn1, Capn10, Capn15, Capn5, Capn8, Capns1,
Caprin1, Caprin2, Capza1, Capza2, Capzb, Card10, Carf, Carinh, Carm1, Carmil1, Carnmt1, Cars2, Cartpt, Casc3, Casd1, Cask, Caskin1, Caskin2, Casp2, Casp3, Casp6, Casp8, Casp8ap2, Casp9, Cass4,
Cast, Castor2, Casz1, Catsper2, Catsperd, Catspere2, Cav1, Cbfa2t3, Cbfb, Cblb, Cblc, Cbln1, Cbln2, Cbr3, Cbr4, Cbs, Cbx1, Cbx2, Cbx5, Cbx6, Cbx7, Cbx8, Cby1, Cc2d1a, Cc2d2a,
Ccbe1, Ccdc102a, Ccdc107, Ccdc116, Ccdc117, Ccdc12, Ccdc122, Ccdc124, Ccdc127, Ccdc13, Ccdc134, Ccdc136, Ccdc137, Ccdc138, Ccdc146, Ccdc148, Ccdc157, Ccdc158, Ccdc159, Ccdc167, Ccdc17, Ccdc171, Ccdc177, Ccdc18, Ccdc184,
Ccdc186, Ccdc25, Ccdc28a, Ccdc30, Ccdc32, Ccdc34, Ccdc38, Ccdc40, Ccdc43, Ccdc50, Ccdc51, Ccdc57, Ccdc59, Ccdc6, Ccdc60, Ccdc61, Ccdc62, Ccdc63, Ccdc68, Ccdc71, Ccdc73, Ccdc74a, Ccdc82, Ccdc83, Ccdc85a,
Ccdc85c, Ccdc86, Ccdc87, Ccdc88a, Ccdc88c, Ccdc9, Ccdc92, Ccdc93, Ccdc97, Cckbr, Ccl25, Ccl27a, Ccn2, Ccna1, Ccna2, Ccnb1, Ccnc, Ccnd2, Ccnd3, Ccndbp1, Ccne1, Ccne2, Ccnf, Ccng1, Ccng2,
Ccnh, Ccni, Ccnj, Ccnjl, Ccnk, Ccnl1, Ccnl2, Ccnt1, Ccnyl1, Ccpg1, Ccsap, Ccser1, Ccser2, Cct3, Cct5, Cct7, Cct8, Ccz1, Cd109, Cd151, Cd164, Cd1d1, Cd2, Cd22, Cd24a,
Cd2ap, Cd2bp2, Cd320, Cd37, Cd46, Cd47, Cd55b, Cd59b, Cd63, Cd82, Cd9, Cdan1, Cdc123, Cdc14b, Cdc16, Cdc20, Cdc23, Cdc25a, Cdc25b, Cdc25c, Cdc26, Cdc27, Cdc34, Cdc37, Cdc37l1,
Cdc40, Cdc42bpa, Cdc42bpb, Cdc42bpg, Cdc42ep3, Cdc42ep4, Cdc42se1, Cdc42se2, Cdc45, Cdc5l, Cdc6, Cdc7, Cdc73, Cdca2, Cdca3, Cdca4, Cdca5, Cdca7, Cdca8, Cdh1, Cdh10, Cdh13, Cdh15, Cdh23, Cdh24,
Cdh4, Cdipt, Cdiptos, Cdk1, Cdk12, Cdk13, Cdk16, Cdk17, Cdk18, Cdk19, Cdk20, Cdk2ap1, Cdk2ap2, Cdk4, Cdk5, Cdk5r1, Cdk5r2, Cdk5rap1, Cdk5rap3, Cdk6, Cdk7, Cdk8, Cdk9, Cdkal1, Cdkl1,
Cdkl2, Cdkl3, Cdkl5, Cdkn1a, Cdkn1c, Cdkn2a, Cdkn2aip, Cdnf, Cdon, Cdpf1, Cdr2, Cdr2l, Cds1, Cds2, Cdt1, Cdv3, Cdyl, Cdyl2, Cebpa, Cebpd, Cebpg, Cebpz, Cebpzos, Cecr2, Celf1,
Celf2, Celf3, Celf5, Celf6, Celsr1, Celsr2, Cenatac, Cend1, Cenpa, Cenpb, Cenpc1, Cenpf, Cenph, Cenpk, Cenpl, Cenpm, Cenpn, Cenpo, Cenpp, Cenps, Cenpt, Cenpu, Cenpv, Cenpw, Cenpx,
Cep112, Cep120, Cep126, Cep128, Cep131, Cep135, Cep162, Cep170, Cep19, Cep192, Cep20, Cep250, Cep290, Cep295, Cep350, Cep41, Cep44, Cep55, Cep57, Cep57l1, Cep68, Cep70, Cep72, Cep76, Cep78,
Cep83, Cep89, Cep95, Cep97, Cercam, Cerkl, Cers1, Cers2, Cers5, Cers6, Cert1, Cetn2, Cetn3, Cetn4, Cfap100, Cfap126, Cfap161, Cfap184, Cfap210, Cfap221, Cfap251, Cfap263, Cfap299, Cfap36, Cfap410,
Cfap45, Cfap46, Cfap52, Cfap57, Cfap61, Cfap65, Cfap69, Cfap74, Cfap77, Cfap91, Cfap97, Cfap97d1, Cfdp1, Cfl2, Cflar, Cftr, Cgas, Cggbp1, Cgn, Ch25h, Chac2, Chadl, Chaf1b, Chchd2, Chchd2l2,
Chchd3, Chchd5, Chchd6, Chchd7, Chd1, Chd1l, Chd2, Chd3, Chd4, Chd5, Chd6, Chd7, Chd8, Chd9, Chek2, Cherp, Chga, Chid1, Chka, Chkb, Chm, Chmp1a, Chmp2a, Chmp2b, Chmp3,
Chmp5, Chmp6, Chn1, Chordc1, Chp1, Chpf, Chpf2, Chpt1, Chrac1, Chrd, Chrna3, Chrna9, Chrnb1, Chrnb2, Chrnb4, Chrne, Chst10, Chst12, Chst13, Chst14, Chst15, Chst2, Chst8, Chsy1, Chtf8,
Chtop, Chuk, Churc1, Ciao1, Ciao2a, Ciao3, Ciart, Cib1, Cib2, Cibar1, Cibar2, Cic, Cilk1, Cimap2, Cimip5, Cinp, Cip2a, Cipc, Cirsr, Cisd1, Cisd2, Cisd3, Cish, Cit, Cited2,
Cited4, Ciz1, CK137956, Ckap2, Ckap2l, Ckap5, Ckb, Cklf, Ckmt1, Cks1b, Cks2, Clasrp, Clcc1, Clcn1, Clcn2, Clcn3, Clcn5, Clcn6, Clcn7, Cldn10, Cldn12, Cldn19, Cldn23, Cldn6, Cldn7,
Cldnd1, Clec16a, Clec2d, Clec4g, Clhc1, Clic1, Clic5, Clint1, Clip1, Clip3, Clk1, Clmn, Cln3, Cln5, Cln8, Clock, Clp1, Clpb, Clptm1, Clptm1l, Clpx, Clspn, Clstn1, Clstn2, Clstn3,
Clta, Cltb, Cltc, Clu, Cluh, Clvs2, Clybl, Cmc2, Cmc4, Cmip, Cmpk1, Cmss1, Cmtm1, Cmtm3, Cmtm4, Cmtm6, Cmtm8, Cmtr1, Cmtr2, CN725425, Cnbd2, Cnbp, Cnih1, Cnih2, Cnih4,
Cnn3, Cnnm2, Cnnm3, Cnnm4, Cnot1, Cnot2, Cnot3, Cnot4, Cnot6, Cnot6l, Cnot7, Cnot8, Cnot9, Cnppd1, Cnpy1, Cnpy2, Cnpy3, Cnpy4, Cnr1, Cnst, Cntd1, Cntfr, Cntn2, Cntnap3, Cntnap5c,
Cntrl, Cntrob, Coa3, Coa4, Coa6, Coa7, Coa8, Cobl, Cobll1, Cog3, Cog4, Cog5, Cog6, Cog7, Cog8, Coil, Col13a1, Col18a1, Col1a2, Col23a1, Col26a1, Col4a1, Col4a2, Col8a2, Col9a3,
Colec12, Commd1, Commd1b, Commd2, Commd3, Commd5, Commd6, Cop1, Copa, Copb2, Cope, Copg1, Copg2, Coprs, Cops3, Cops4, Cops5, Cops6, Cops7a, Cops7b, Cops8, Cops9, Copz1, Coq10b, Coq3,
Coq4, Coq6, Coq7, Coq8a, Corin, Coro1a, Coro1c, Coro2a, Coro2b, Coro6, Coro7, Cotl1, Cox10, Cox11, Cox14, Cox15, Cox16, Cox17, Cox18, Cox19, Cox4i1, Cox4i2, Cox5a, Cox5b, Cox5b-ps,
Cox6a1, Cox6b2, Cox6c, Cox7a2, Cox7a2l, Cox8a, Coxfa4, Cpeb2, Cpeb3, Cplane1, Cplane2, Cplx3, Cpm, Cpne3, Cpne5, Cpne7, Cpox, Cpsf2, Cpsf4, Cpsf4l, Cpsf6, Cpsf7, Cpt1a, Cptp, Cpxm2,
Cracd, Cracdl, Cracr2a, Cradd, Cramp1, Crat, Crbn, Crcp, Creb1, Creb3, Creb3l2, Creb3l4, Crebl2, Crebrf, Crebzf, Creld1, Creld2, Crem, Crhr1, Crhr2, Crim1, Crip1, Crip2, Cript, Crk,
Crkl, Crlf2, Crlf3, Crls1, Crmp1, Crnkl1, Crocc, Crot, Crtc1, Crtc2, Crtc3, Crx, Cry1, Cry2, Crybg1, Crybg2, Cryga, Crygc, Crygn, Cryz, Cryzl1, Cryzl2, Cs, Cse1l, Csgalnact1,
Csgalnact2, Csmd1, Csnk1a1, Csnk1d, Csnk1g1, Csnk1g2, Csnk1g3, Csnk2a1, Cspg5, Cspp1, Csrnp2, Csrnp3, Cstad, Cstb, Cstdc2, Cstf1, Cstf3, Ctbp2, Ctbs, Ctc1, Ctcf, Ctdnep1, Ctdp1, Ctdsp1, Ctdsp2,
Ctdspl, Ctdspl2, Cth, Cthrc1, Ctnna2, Ctnna3, Ctnnal1, Ctnnb1, Ctnnbl1, Ctnnd1, Ctnnd2, Ctns, Ctps1, Ctps2, Ctr9, Ctsa, Ctsh, Ctsl, Ctu1, Ctu2, Cuedc1, Cuedc2, Cul1, Cul2, Cul3,
Cul4a, Cul4b, Cul5, Cul7, Cul9, Cuta, Cutc, Cux1, Cux2, Cwc15, Cwc25, Cwf19l1, Cwf19l2, Cwh43, Cxadr, Cxcl12, Cxcl14, Cxcl3, Cxcr4, Cxxc1, Cxxc5, Cyb561, Cyb561a3, Cyb561d1, Cyb561d2,
Cyb5a, Cyb5b, Cyb5d2, Cyb5r1, Cyb5r2, Cyb5r3, Cyb5rl, Cyba, Cybc1, Cyc1, Cycs, Cyct, Cyfip1, Cyfip2, Cyhr1, Cyp11a1, Cyp20a1, Cyp27a1, Cyp2w1, Cyp39a1, Cyp46a1, Cyp4f13, Cyp4f17, Cyp4v3, Cyp51,
Cyp7b1, Cyren, Cyria, Cyrib, Cysrt1, Cyth1, Cyth2, Cyth3, Cyyr1, D16Ertd472e, D1Pas1, D2hgdh, D330020A13Rik, D3Ertd751e, D430041D05Rik, D5Ertd579e, D630044L22Rik, D630045J12Rik, D8Ertd738e, D930020B18Rik, D930048N14Rik, Daam1, Dab1, Dab2, Dab2ip,
Dact2, Dact3, Dad1, Dag1, Dalrd3, Dap, Dap3, Dapk1, Dapk2, Dapp1, Dars1, Dars2, Daxx, Dazap1, Dazap2, Dbf4, Dbi, Dbil5, Dbn1, Dbnl, Dbp, Dbr1, Dcaf1, Dcaf10, Dcaf11,
Dcaf12, Dcaf13, Dcaf15, Dcaf17, Dcaf4, Dcaf5, Dcaf6, Dcaf7, Dcaf8, Dcakd, Dcbld2, Dcdc2a, Dck, Dclk2, Dclre1a, Dclre1b, Dclre1c, Dcp1a, Dcp1b, Dcp2, Dcps, Dctd, Dctn1, Dctn2, Dctn4,
Dctn5, Dctn6, Dcun1d1, Dcun1d2, Dcun1d3, Dcun1d4, Dda1, Ddah1, Ddah2, Ddb1, Ddb2, Ddc, Ddhd1, Ddhd2, Ddi2, Ddit3, Ddit4, Ddit4l, Ddost, Ddrgk1, Ddt, Ddx17, Ddx18, Ddx19a, Ddx19b,
Ddx20, Ddx21, Ddx23, Ddx24, Ddx25, Ddx27, Ddx31, Ddx39a, Ddx39b, Ddx3x, Ddx4, Ddx42, Ddx43, Ddx46, Ddx47, Ddx51, Ddx52, Ddx54, Ddx55, Ddx59, Ddx6, Deaf1, Decr1, Decr2, Dedd,
Def8, Defb36, Degs1, Degs2, Dek, Dele1, Dennd10, Dennd11, Dennd1b, Dennd2a, Dennd2b, Dennd2d, Dennd3, Dennd4a, Dennd4c, Dennd5b, Dennd6b, Denr, Depdc1a, Depdc5, Depdc7, Derl1, Derl2, Derpc, Desi1,
Det1, Deup1, Dexi, Dffb, Dgcr2, Dgcr6, Dgkd, Dgke, Dgkg, Dgkh, Dgki, Dgkq, Dgkz, Dguok, Dhcr24, Dhcr7, Dhfr, Dhodh, Dhps, Dhrs1, Dhrs11, Dhrs13, Dhrs3, Dhrs7b, Dhx15,
Dhx16, Dhx30, Dhx32, Dhx33, Dhx35, Dhx36, Dhx37, Dhx40, Dhx8, Dhx9, Diablo, Dicer1, Dido1, Dimt1, Dip2a, Dip2c, Dipk1a, Dipk1b, Dipk2a, Dis3, Dis3l, Dis3l2, Disc1, Disp1, Disp3,
Dixdc1, Dkc1, Dkkl1, Dlat, Dld, Dlg1, Dlg3, Dlg4, Dlg5, Dlgap1, Dlgap2, Dlgap4, Dlgap5, Dlk2, Dll1, Dll3, Dlx1, Dlx2, Dlx4, Dmac1, Dmac2, Dmap1, Dmbx1, Dmc1, Dmd,
Dmpk, Dmrt2, Dmrt3, Dmrta2, Dmrtc2, Dmtf1, Dmtn, Dmxl1, Dmxl2, Dna2, Dnaaf1, Dnaaf10, Dnaaf19, Dnaaf4, Dnaaf5, Dnaaf6, Dnah1, Dnah10, Dnah17, Dnah6, Dnah7a, Dnah7c, Dnai1, Dnai4, Dnai7,
Dnaja1, Dnaja2, Dnaja3, Dnajb11, Dnajb12, Dnajb2, Dnajb4, Dnajb5, Dnajb6, Dnajb8, Dnajb9, Dnajc10, Dnajc11, Dnajc12, Dnajc13, Dnajc14, Dnajc15, Dnajc16, Dnajc17, Dnajc2, Dnajc21, Dnajc22, Dnajc24, Dnajc25, Dnajc27,
Dnajc30, Dnajc4, Dnajc5, Dnajc6, Dnajc7, Dnajc8, Dnajc9, Dnal1, Dnal4, Dnase1l1, Dnase2a, Dnd1, Dner, Dnhd1, Dnm1, Dnm2, Dnmt1, Dnmt3l, Dnpep, Dnph1, Dnttip1, Dnttip2, Doc2a, Doc2b, Dock1,
Dock2, Dock3, Dock5, Dock6, Dock8, Dock9, Dohh, Dok1, Dok2, Dok4, Dok5, Dolk, Dolpp1, Donson, Dop1a, Dop1b, Dot1l, Dpcd, Dpep2, Dpf1, Dpf3, Dph1, Dph2, Dph3, Dph5,
Dph6, Dph7, Dpm1, Dpm2, Dpp3, Dpp7, Dpp8, Dpp9, Dpy19l1, Dpy19l2, Dpy19l3, Dpy19l4, Dpyd, Dpysl2, Dpysl3, Dpysl4, Dpysl5, Dr1, Dram1, Drap1, Drc1, Drc10, Drc2, Drc3, Drc8,
Drg2, Drgx, Drosha, Dscam, Dscc1, Dsg2, Dsn1, Dsp, Dst, Dstyk, Dtd1, Dtl, Dtnb, Dtnbp1, Dtwd1, Dtwd2, Dtx1, Dtx2, Dtx3l, Dtx4, Dtymk, Duoxa1, Dus2, Dus4l, Dusp1,
Dusp10, Dusp11, Dusp12, Dusp13, Dusp14, Dusp18, Dusp2, Dusp22, Dusp26, Dusp3, Dusp4, Dusp5, Dusp6, Dusp7, Dusp8, Dut, Dux, Duxf4, Dvl1, Dvl2, Dvl3, Dxo, Dym, Dync1i1, Dync1i2,
Dync1li1, Dync1li2, Dync2h1, Dync2i1, Dync2li1, Dynll1, Dynll2, Dynlrb1, Dynlt1, Dynlt2b, Dyrk1a, Dyrk1b, Dyrk3, Dzank1, Dzip1l, Dzip3, E030030I06Rik, E130114P18Rik, E130116L18Rik, E2f1, E2f2, E2f3, E2f5, E2f7, E2f8,
Eaf2, Eapp, Ears2, Ebag9, Ebf1, Ebna1bp2, Ebp, Ebpl, Ecd, Ece1, Ece2, Ech1, Echdc1, Echdc2, Echdc3, Eci1, Eci2, Ecpas, Ecsit, Ect2, Edaradd, Edc3, Edc4, Edem1, Edem2,
Edem3, Edf1, Edrf1, Eed, Eef1a1, Eef1akmt2, Eef1akmt3, Eef1akmt4, Eef1d, Eef1g, Eef2, Eef2k, Eef2kmt, Eefsec, Eeig1, Eeig2, Efcab11, Efcab12, Efcab14, Efcab3, Efcab7, Efcab9, Efcc1, Efemp2, Efhd1,
Efhd2, Efl1, Efna1, Efna2, Efna3, Efna4, Efna5, Efnb2, Efr3a, Efr3b, Efs, Eftud2, Egf, Egfem1, Egfl7, Egflam, Egln1, Egln2, Egr1, Egr4, Ehbp1, Ehd1, Ehd4, Ehhadh, Ehmt1,
Ehmt2, Ei24, Eid1, Eid2, Eid2b, Eif1, Eif1a, Eif1ad, Eif1b, Eif2a, Eif2ak1, Eif2ak2, Eif2ak3, Eif2ak4, Eif2b3, Eif2b5, Eif2s1, Eif2s2, Eif2s3x, Eif2s3y, Eif3a, Eif3b, Eif3c, Eif3e, Eif3f,
Eif3i, Eif3j1, Eif3k, Eif3l, Eif3m, Eif4a1, Eif4a2, Eif4a3, Eif4e, Eif4e2, Eif4e3, Eif4enif1, Eif4g1, Eif4g2, Eif4g3, Eif4h, Eif5, Eif5a, Eif5a2, Eif5b, Eif6, Elac2, Elapor2, Elavl1, Elavl2,
Elf1, Elf2, Elf3, Elf4, Elf5, Elfn2, Elk1, Elk4, Ell, Elmo1, Elmo2, Elmod2, Elmod3, Eln, Eloa, Elob, Elovl1, Elovl2, Elovl4, Elovl5, Elovl6, Elovl7, Elp1, Elp2, Elp3,
Elp5, Elp6, Emb, Emc1, Emc10, Emc3, Emc4, Emc6, Emc7, Emc8, Emc9, Eme1, Eme2, Emg1, Eml1, Eml2, Eml4, Emsy, Emx1, En1, En2, Enah, Enc1, Endov, Enkd1,
Enkur, Eno1, Eno4, Enoph1, Enpp1, Enpp4, Ensa, Entpd1, Entpd5, Entpd6, Entpd7, Entr1, Entrep1, Entrep2, Entrep3, Eny2, Eogt, Ep300, Ep400, Epas1, Epb41, Epb41l1, Epb41l2, Epb41l4a, Epb41l4b,
Epb41l5, Epc1, Epc2, Epdr1, Epg5, Epha2, Epha3, Epha4, Epha7, Epha8, Ephb1, Ephb2, Ephb3, Ephb4, Ephb6, Ephx1, Ephx2, Ephx4, Epm2a, Epm2aip1, Epn1, Epo, Epop, Eprs1, Eps15,
Eps15l1, Eps8, Eps8l2, Erap1, Erbb2, Erbb3, Erbb4, Erbin, Erc1, Ercc1, Ercc2, Ercc3, Ercc5, Ercc6, Ercc6l, Ercc6l2, Ercc8, Erg28, Ergic1, Ergic2, Ergic3, Erh, Eri1, Eri2, Eri3,
Erich1, Erich2, Erlin1, Ermp1, Ern1, Ero1a, Erp29, Errfi1, Esco1, Esd, Esf1, Espl1, Espn, Esr1, Esr2, Esrra, Esrrb, Ess2, Esyt2, Esyt3, Etaa1, Etf1, Etfa, Etfb, Etfbkmt,
Etfdh, Etfrf1, Ets1, Ets2, Etv1, Etv3, Etv4, Etv5, Etv6, Eva1b, Eva1c, Evc, Evc2, Evi5, Evi5l, Exd1, Exo1, Exo5, Exoc1, Exoc2, Exoc4, Exoc5, Exoc6, Exoc6b, Exoc7,
Exosc10, Exosc2, Exosc3, Exosc4, Exosc5, Exosc7, Exosc8, Exosc9, Ext2, Extl1, Extl2, Extl3, Eya4, Ezh1, Ezh2, Ezr, F2r, F3, F5, F8a, Fa2h, Faah, Faap100, Faap24, Fabp3,
Fabp5, Fadd, Fads6, Faf1, Fah, Fahd1, Fahd2a, Faim, Fam110b, Fam111a, Fam114a2, Fam117a, Fam117b, Fam120a, Fam120b, Fam120c, Fam124a, Fam131b, Fam135a, Fam13a, Fam13b, Fam13c, Fam161a, Fam161b, Fam162a,
Fam167a, Fam168a, Fam168b, Fam169b, Fam170b, Fam171a1, Fam174c, Fam184a, Fam184b, Fam185a, Fam186a, Fam187b, Fam193a, Fam199x, Fam20b, Fam216a, Fam217b, Fam219a, Fam219b, Fam220a, Fam221a, Fam222a, Fam222b, Fam227a, Fam227b,
Fam228b, Fam229a, Fam229b, Fam234a, Fam234b, Fam237b, Fam240a, Fam241b, Fam32a, Fam3a, Fam47e, Fam50a, Fam53a, Fam53b, Fam53c, Fam72a, Fam76a, Fam76b, Fam78a, Fam78b, Fam81a, Fam89a, Fam90a1b, Fam91a1, Fam98a,
Fam98b, Fam98c, Fanca, Fancb, Fancc, Fancd2, Fancd2os, Fance, Fancf, Fanci, Fancl, Fancm, Fank1, Far1, Far2, Farp1, Farp2, Farsa, Farsb, Fasn, Fastk, Fastkd1, Fastkd2, Fastkd3, Fat1,
Fau, Faxc, Fbf1, Fbh1, Fbln7, Fbrsl1, Fbxl12, Fbxl13, Fbxl14, Fbxl15, Fbxl16, Fbxl17, Fbxl18, Fbxl19, Fbxl3, Fbxl4, Fbxl5, Fbxl6, Fbxl7, Fbxl9, Fbxo10, Fbxo15, Fbxo16, Fbxo2, Fbxo21,
Fbxo22, Fbxo24, Fbxo27, Fbxo30, Fbxo31, Fbxo32, Fbxo33, Fbxo36, Fbxo41, Fbxo43, Fbxo44, Fbxo45, Fbxo46, Fbxo48, Fbxo5, Fbxo6, Fbxo7, Fbxo8, Fbxw10, Fbxw11, Fbxw2, Fbxw27, Fbxw4, Fbxw8, Fbxw9,
Fcho2, Fchsd1, Fchsd2, Fcmr, Fcor, Fdft1, Fdps, Fdx1, Fdx2, Fdxacb1, Fdxr, Fech, Fem1a, Fem1c, Fen1, Fer1l4, Fermt2, Fes, Fez1, Ffar4, Fgd1, Fgd4, Fgd5, Fgd6, Fgf11,
Fgf12, Fgf13, Fgf15, Fgf18, Fgf20, Fgfr1, Fgfr1op2, Fgfr2, Fgfr3, Fgfrl1, Fgg, Fggy, Fh1, Fhad1, Fhdc1, Fhip1b, Fhip2a, Fhip2b, Fhit, Fhl1, Fhl2, Fhl3, Fhl4, Fhod1, Fhod3,
Fibp, Fig4, Fign, Fignl1, Fignl2, Fimp1, Fip1l1, Fis1, Fitm2, Fiz1, Fkbp10, Fkbp14, Fkbp15, Fkbp1a, Fkbp2, Fkbp3, Fkbp4, Fkbp5, Fkbp6, Fkbp8, Fkrp, Fktn, Flad1, Flii, Flna,
Flot1, Flrt2, Flt1, Flt3l, Flvcr1, Flvcr2, Fmc1, Fmn1, Fmnl2, Fmnl3, Fmr1, Fmr1nb, Fn1, Fn3krp, Fnbp1, Fnbp1l, Fnbp4, Fndc11, Fndc3a, Fndc3b, Fnip2, Fnta, Fntb, Focad, Folr1,
Fos, Fosl1, Fosl2, Foxa3, Foxc2, Foxh1, Foxi3, Foxj1, Foxj2, Foxj3, Foxk2, Foxl3, Foxn2, Foxn3, Foxn4, Foxo1, Foxo4, Foxo6, Foxp1, Foxp2, Foxp4, Foxq1, Foxred1, Foxred2, Fpgs,
Fpgt, Fra10ac1, Fras1, Frat1, Frat2, Frem1, Frem2, Frg1, Frg2f1, Frmd4a, Frmd5, Frmd6, Frmd8, Frmpd1, Frs2, Frs3, Fry, Fryl, Fscn1, Fsd1l, Fsip1, Fsip2, Fstl3, Fstl4, Fth1,
Ftl1, Fto, Ftsj1, Ftsj3, Fubp1, Fuca2, Fundc1, Fuom, Furin, Fus, Fut10, Fut8, Fv1, Fxn, Fxr1, Fxr2, Fyn, Fyttd1, Fzd10, Fzd3, Fzd4, Fzd5, Fzd7, Fzd9, Fzr1,
G2e3, G3bp1, G3bp2, G6pc3, G6pdx, Gabarap, Gabarapl2, Gabbr2, Gabpb1, Gabpb2, Gabra4, Gabrb1, Gabrb3, Gabrd, Gabrg1, Gad1, Gad2, Gadd45b, Gak, Gal3st1, Galc, Gale, Galk1, Galk2, Galns,
Galnt1, Galnt10, Galnt13, Galnt14, Galnt16, Galnt17, Galnt2, Galnt4, Galnt6, Galnt7, Galnt9, Galr1, Galr3, Gamt, Gan, Ganc, Gapdh, Gapvd1, Gar1, Garin1a, Garin5a, Garnl3, Garre1, Gars1, Gart,
Gas1, Gas2, Gas2l1, Gas7, Gask1a, Gata3, Gata3un, Gata4, Gata5, Gata6, Gatad1, Gatad2a, Gatad2b, Gatb, Gatc, Gatd1, Gatd3a, Gba1, Gba2, Gbe1, Gbf1, Gbp4, Gbx1, Gbx2, Gca,
Gcat, Gcc1, Gcc2, Gcdh, Gcfc2, Gcgr, Gck, Gclm, Gcn1, Gcnt2, Gcsh, Gdap1, Gdap2, Gde1, Gdf1, Gdf10, Gdf9, Gdi1, Gdi2, Gdpd1, Gdpd5, Gdpgp1, Gem, Gemin2, Gemin5,
Gemin6, Gemin7, Gemin8, Gen1, Get1, Get3, Get4, Gfap, Gfer, Gfm1, Gfm2, Gfod1, Gfod2, Gfpt1, Gfra1, Gfra2, Gfra3, Gfra4, Gga1, Gga2, Gga3, Ggact, Ggct, Ggcx, Ggh,
Ggn, Ggnbp1, Ggnbp2, Ggps1, Ggt7, Ggta1, Gh, Ghitm, Ghr, Gid8, Gigyf1, Gin1, Gins1, Gins2, Gins3, Gipc1, Gipc2, Git2, Gja3, Gjb3, Gjc1, Gk, Gk5, Gkap1, Gla,
Glb1l, Glcci1, Glce, Gldc, Gldn, Gle1, Glg1, Gli3, Glipr2, Glis1, Glis2, Glis3, Glmn, Glmp, Glod4, Glra3, Glrb, Glrx2, Glrx5, Gls, Gls2, Glt1d1, Glt28d2, Glt8d1, Gltp,
Glud1, Glul, Gm10190, Gm10271, Gm10300, Gm10306, Gm10384, Gm10549, Gm10644, Gm10645, Gm10699, Gm10715, Gm10717, Gm10719, Gm10720, Gm10722, Gm10762, Gm10775, Gm10778, Gm10837, Gm10964, Gm11084, Gm11110, Gm11168, Gm11175,
Gm11627, Gm11733, Gm12258, Gm14401, Gm16253, Gm19345, Gm20422, Gm20431, Gm20441, Gm20449, Gm20458, Gm20503, Gm20517, Gm20518, Gm20521, Gm20532, Gm20604, Gm20695, Gm20696, Gm20715, Gm21411, Gm21974, Gm21981, Gm21992, Gm2381,
Gm26920, Gm26938, Gm26965, Gm27029, Gm28041, Gm28043, Gm28044, Gm28047, Gm28051, Gm28557, Gm28778, Gm29427, Gm29609, Gm2a, Gm3248, Gm3604, Gm37240, Gm37988, Gm42688, Gm42791, Gm42878, Gm43552, Gm43720, Gm43738, Gm44503

Transcription factor: Dpy30 (dpy-30, histone methyltransferase complex regulatory subunit)
